Alkhumra hemorrhagic fever virus: curated Gene Ontology annotations
Source: UniProt-GOA
Evidence codes: ISS sequence or structural similarity

extracellular region (cellular component, GO:0005576)
- Q91B85 (Genome polyprotein): located in, ISS

host cell cytoplasm (cellular component, GO:0030430)
- Q91B85: located in, ISS

host cell endoplasmic reticulum membrane (cellular component, GO:0044167)
- Q91B85: located in, ISS

host cell nucleus (cellular component, GO:0042025)
- Q91B85: located in, ISS

virion membrane (cellular component, GO:0055036)
- Q91B85: located in, ISS

ATP hydrolysis activity (molecular function, GO:0016887)
- Q91B85: enables, ISS

ribonucleoside triphosphate phosphatase activity (molecular function, GO:0017111)
- Q91B85: enables, ISS
